Organism: Rattus norvegicus
Source: Gene Ontology annotations
Aspect: biological process
Evidence codes: IBA biological aspect of ancestor; IEA electronic annotation; ISO sequence orthology

Genes annotated directly (2):
- Ankrd53 (ankyrin repeat domain 53): involved in, IEA; IBA; ISO
- Map9 (microtubule-associated protein 9): involved in, IBA; IEA; ISO

Further genes annotated to more specific terms (10):
Arf6, Ect2, Exoc7, Kif20b, Nme4, Nup62, Poldip2, Rab11a, Rab11fip3, Wnk1

GO term: regulation of mitotic cytokinesis
Any process that modulates the frequency, rate or extent of mitotic cytokinesis.
Identifier: GO:1902412
Synonyms: regulation of cytokinesis after mitosis
Parent terms: is a regulation of cytokinesis
Regulates: regulates mitotic cytokinesis
Child terms with annotated genes: regulation of mitotic cytokinetic process (8); positive regulation of mitotic cytokinesis (10)
